Organism: Homo sapiens
Source: Harmonizome dataset GO Biological Process Annotations 2025
Set type: biological process
Association: gene-biological process associations from curated gene annotations
Measurement: association by literature curation

Genes (14):
CDK7, ELL, ELL2, ELL3, ICE1, ICE2, POLR3B, RPAP2, SNAPC1, SNAPC3, SNAPC4, SNAPC5, USPL1, ZC3H8

Gene set: snRNA transcription
The synthesis of small nuclear RNA (snRNA) from a DNA template. (Gene Ontology, GO_0009301)
Link: http://amigo.geneontology.org/amigo/term/GO:0009301
